Disease: indifference to pain, congenital, autosomal dominant
Species: Homo sapiens
Database: GenCC gene-disease validity submissions
Identifier: MONDO:0007828

Genes (1):
- ZFHX2 (zinc finger homeobox 2): limited (autosomal dominant, Ambry Genetics); limited (autosomal dominant, Illumina) PMID:29253101; limited (unknown, Labcorp Genetics (formerly Invitae)) PMID:29253101
